Organism: Homo sapiens
Source: Enrichr library Rare Diseases GeneRIF Gene Lists
Set type: genes associated with a disease
Resource: https://www.ncbi.nlm.nih.gov/gene/about-generif

Genes (16):
ABCA4, ATOH7, CADPS2, COL2A1, CTNNB1, DUP22Q11.2, F5, FZD4, GORASP1, GORASP2, KIF11, LRP5, NDP, RCBTB1, TSPAN12, ZNF408

Set: Familial exudative vitreoretinopathy
